Organism: Homo sapiens
Source: Harmonizome dataset DISEASES Curated Gene-Disease Association Evidence Scores 2025
Set type: disease
Association: gene-disease associations by integrating evidence from manual literature curation
Measurement: association by literature curation

Genes (484):
STAG2, PIGU, MLH1, ATM, SLC67A1, ERBB2, ERBB3, FEV, CD82, RADIL, ASIP, POT1, SDHA, NRG1, KIF1B, WRN, ELF3, RIT1, PMS2, BARD1, SDHD, SDHB, SDHC, IRF4, PRKN,
OPCML, CTLA4, CTNNA1, LSP1, EGF, STK11, RAD51C, RAD51D, RB1, CXCR4, AR, MC1R, THPO, COL1A1, LIG4, SMARCA4, PPP2R1B, PTPN3, CYP19A1, CDK4, CDK6, SLC45A2, DGCR8, PLXNB1, MTAP,
TYRP1, DDR2, CCNE1, MAD1L1, MX2, RNF43, AAMP, CDK10, TPCN2, TGFBR1, ROBO2, KDM6A, CTNNB1, ORAI1, EP300, MED12, KMT2C, KMT2B, MYD88, FGFR3, FGFR4, MPL, SMAD4, KITLG, IDH2,
IDH1, EZH2, NUMA1, RNASEL, MAP3K1, CDH1, RHOB, KMT2D, FIP1L1, ABCA3, EHBP1, TERT, RAC1, CASP8, ETV4, MAP2K1, PEG3, RAD50, RAD51, MITF, KEAP1, NBN, DROSHA, MSR1, FAT1,
LAMA2, STIM1, GNMT, AARS1, HERC2, XRCC2, XRCC3, HNF1B, PCNT, OCA2, STAT5B, SLC2A4, CDKN1A, BAP1, CALR, AADAC, NOTCH1, TYR, ZFHX3, AMER1, PCDHA13, STAT3, SPTAN1, MYH7B, ARID1A,
IGF2, ABCB7, MRE11, CREBBP, PWWP3A, SRD5A2, NDC80, MSH6, TBXT, KLF6, REST, DLEC1, MSMB, AANAT, PHOX2B, ITGA6, HOXB13, BRIP1, FCRL4, LRP2, POU6F2, PLA2G6, TOX3, PALB2, ZNF521,
PIM1, YAP1, AKT2, SUZ12, SACK1B, SACK1D, PIM3, TP73, SACK1A, ELL, BANP, NPM1, AKAP13, XAF1, AKT1, GSDME, NSD2, PAX3, PAX7, PAX5, APOA4, AFDN, TCL1A, CAVIN3, TCL1B,
OLIG2, CHGB, PML, KMT2A, RAF1, TLX1, DOCK4, FLT3, FYRD1, NCKIPSD, USP4, USP6, TCHP, AMBRA1, NF1, NF2, NRAS, CCN4, WT1, LMO2, NSD3, MRTFA, CARS1, LMO1, SS18,
FAM3C, DCUN1D1, SIRT4, EGFR, ARAF, FCGR2B, CALCA, CALCB, ING4, ING1, STYK1, PRKCI, PRKCA, FYN, PICALM, TNFRSF17, PIK3CA, MAF, TAF15, GAS7, CCND1, MYB, MYC, PRKCD, STIL,
IL2, FRK, PBRM1, CHEK2, SAA1, SAA2, GLI1, CDKN2A, ZMYND8, MSH2, RUNX1, TFE3, JAZF1, BCL10, MYH11, BMI1, PIM2, CBFB, BRMS1, GMPS, PARK7, ARHGEF5, ALK, MLLT10, MLLT11,
ELF4, HLF, MCF2L, KIT, SSX2B, RBM15, CEACAM5, LIN9, SPI1, MERTK, PATZ1, RNF213, YES1, ECT2, CEACAM6, CCNL1, NDRG2, SRC, MLLT6, MLLT1, MLLT3, BRCC3, PAF1, TFPT, APCS,
IRF1, PTTG2, PTTG1, NTRK1, BAX, NEURL1, TRIM37, TOP1, NKX3-1, PTEN, KAT6A, ZBTB16, FRAT1, CMC4, HIF3A, PNN, APC, TXNIP, MECOM, BRD7, ARHGAP26, GFI1B, TFG, CDT1, MXI1,
EWSR1, KRAS, URI1, JAK2, RARA, RARB, CCAR2, NUP214, SALL4, MFHAS1, RECK, RUNX1T1, PDCD4, FOXO1, MCF2, PDGFRB, PDGFRA, RUFY3, AGR2, TRIM24, TRIM27, DNAJC27, ZMYND11, FUS, PYCARD,
APOE, CCDC6, NSD1, LETMD1, AURKA, AXL, DEK, MET, SUFU, SPECC1, ABL1, PTCH1, WWOX, ROS1, WDR11, CSF1R, DCC, MOS, LHX4, NCOA1, NCOA4, ERG, BCL2, BCL3, DDIT3,
BTG1, EVI2A, EVI2B, WNT3, WNT1, ZBTB7C, ELAC2, BCL9, BCL6, HOXA9, AFF4, FOS, LYL1, CREB3L2, CTCF, HCK, DAB2, SKI, ENTPD5, VHL, KCTD21, HOPX, NFKB2, LYN, VAV1,
AGAP2, FGR, TCTA, XBP1, MTCP1, GPS2, PCM1, KDSR, POU2AF1, FGF4, BCR, TBC1D3, RASSF1, RASSF5, CHD5, CDC73, LIMD1, AFF1, GNAS, LGR6, PBX1, ETV6, FGF3, NET1, NR4A3,
EPHB2, SH3GL1, CBL, HIC1, MAS1, CSNK2A3, ETV1, CDKN1B, BRCA1, BRCA2, ARHGEF12, RET, REL, RBMX, AKIP1, CYLD, TAL1, TAL2, FLI1, NPRL2, FGFR2, BUB1B, DAB2IP, MCC, MDM2,
WWTR1, CRK, ASPSCR1, ZNF320, TPM3, PLAG1, KIF20B, SIRT6, DDX6, PDGFD, MYCN, RRAS2, C10orf90, FOXO3, FOXO4, SSX2, SSX1, KCTD6, BRAF, PDGFB, SEC31A, RAB8A, ETS2, ETS1, JUN,
FSTL3, KCTD11, BCAS4, BCAS3, FER, FES, ZFYVE19, FGF5, MAFB, TSC2, RHOA, TPR, SET, MAP3K8, SETD2, TP53, LCK, FGF6, SMARCB1, EPS15, HRAS, TSC1, PRCC, HMGA2, TCF3,
TET2, AXIN1, PRC1, KRT1, KRT14, KRT5, ACTG1, ACTB, LGALS7

Gene set: Cancer
A malignant neoplasm in which new abnormal tissue grow by excessive cellular division and proliferation more rapidly than normal and continues to grow after the stimuli that initiated the new growth cease. (Experimental Factor Ontology, EFO_0000311)
